retinal rod cell differentiation (GO:0060221)
Homo sapiens, miEAA, GO Annotations indirect mature

microRNAs (37):
hsa-miR-362-3p, hsa-miR-3910, hsa-miR-4793-5p, hsa-miR-101-3p, hsa-miR-136-5p, hsa-miR-101-5p, hsa-miR-5196-3p, hsa-miR-519e-5p, hsa-miR-1-3p, hsa-miR-8485, hsa-miR-4691-5p, hsa-miR-515-5p, hsa-miR-199a-5p, hsa-miR-495-3p, hsa-miR-524-5p, hsa-miR-338-5p, hsa-miR-1247-5p, hsa-let-7b-5p, hsa-miR-124-3p, hsa-miR-145-5p, hsa-miR-615-3p, hsa-miR-335-5p, hsa-miR-506-3p, hsa-miR-6884-3p, hsa-miR-138-5p,
hsa-miR-592, hsa-miR-548o-3p, hsa-miR-206, hsa-miR-329-3p, hsa-miR-3194-3p, hsa-miR-5691, hsa-miR-6792-3p, hsa-miR-105-5p, hsa-miR-3714, hsa-miR-1323, hsa-miR-6805-3p, hsa-miR-140-5p
